Fanconi anemia complementation group P
Xenopus laevis, Alliance of Genome Resources disease annotations

A Fanconi anemia characterized by increased chromosomal instability, progressive bone marrow failure and in some cases skeletal abnormalities that has material basis in homozygous or compound heterozygous mutation in the SLX4 gene on chromosome 16p13.3.

Identifier: DOID:0111092
Synonyms: FANCP; SLX4-RELATED CONDITION
Parent terms: is a autosomal recessive disease; is a Fanconi anemia
Evidence codes: IEA electronic annotation

Associated genes (1):
- slx4.L (SLX4 structure-specific endonuclease subunit L homeolog): implicated via orthology, IEA based on SLX4 (Hsa)
